Gene class: Single cell expression cluster 30: Epididymal principal cells - Sperm storage microenvironment
Species: Homo sapiens
Database: Human Protein Atlas

Genes (84):
- ARMCX2 (armadillo repeat containing X-linked 2)
- C19orf73 (chromosome 19 open reading frame 73)
- C1orf232 (chromosome 1 open reading frame 230)
- KDF1 (keratinocyte differentiation factor 1)
- WFDC13 (WAP four-disulfide core domain 13)
- ATF7-NPFF (ATF7-NPFF readthrough)
- TAS1R3 (taste 1 receptor member 3)
- DCAF12L2 (DDB1 and CUL4 associated factor 12 like 2)
- SGSM2 (small G protein signaling modulator 2)
- HOXB7 (homeobox B7)
- SNURF (SNRPN upstream open reading frame)
- MMP21 (matrix metallopeptidase 21)
- KRT71 (keratin 71)
- DEFB136 (defensin beta 136)
- DEFB131A (defensin beta 131A)
- USP19 (ubiquitin specific peptidase 19)
- PHGDH (phosphoglycerate dehydrogenase)
- SPINT3 (serine peptidase inhibitor, Kunitz type 3)
- PJA1 (praja ring finger ubiquitin ligase 1)
- RNASE9 (ribonuclease A family member 9 (inactive))
- PATE3 (prostate and testis expressed 3)
- GCSH (glycine cleavage system protein H)
- DEFB134 (defensin beta 134)
- DEFB132 (defensin beta 132)
- GPX6 (glutathione peroxidase 6)
- SPINK13 (serine peptidase inhibitor Kazal type 13)
- BSPH1 (binder of sperm protein homolog 1)
- DEFB129 (defensin beta 129)
- PROKR1 (prokineticin receptor 1)
- ZMAT5 (zinc finger matrin-type 5)
- SPINK2 (serine peptidase inhibitor Kazal type 2)
- CAMP (cathelicidin antimicrobial peptide)
- SPINK14 (serine peptidase inhibitor Kazal type 14 (putative))
- ARSH (arylsulfatase family member H)
- PRAF2 (PRA1 domain family member 2)
- RUNDC1 (RUN domain containing 1)
- PATE1 (prostate and testis expressed 1)
- WFDC11 (WAP four-disulfide core domain 11)
- NPPA (natriuretic peptide A)
- ZNF165 (zinc finger protein 165)
- PATE2 (prostate and testis expressed 2)
- DEFB112 (defensin beta 112)
- AP1S3 (adaptor related protein complex 1 subunit sigma 3)
- DEFB126 (defensin beta 126)
- MTA1 (metastasis associated 1)
- HOXB8 (homeobox B8)
- KRTAP5-10 (keratin associated protein 5-10)
- MESD (mesoderm development LRP chaperone)
- EDDM3B (epididymal protein 3B)
- CD52 (CD52 molecule)
- LRRC3C (leucine rich repeat containing 3C)
- TRDV3 (T cell receptor delta variable 3)
- ZFP62 (ZFP62 zinc finger protein)
- MAGEB3 (MAGE family member B3)
- WFDC9 (WAP four-disulfide core domain 9)
- MIS12 (MIS12 kinetochore complex component)
- PPP1R3F (protein phosphatase 1 regulatory subunit 3F)
- AMOT (angiomotin)
- EME1 (essential meiotic structure-specific endonuclease 1)
- DDIT3 (DNA damage inducible transcript 3)
- C17orf100 (chromosome 17 open reading frame 100)
- CDK2AP2 (cyclin dependent kinase 2 associated protein 2)
- ELSPBP1 (epididymal sperm binding protein 1)
- DEFB104A (defensin beta 104A)
- CRISP1 (cysteine rich secretory protein 1)
- EDDM13 (epididymal protein 13)
- ZNF726 (zinc finger protein 726)
- SPINT4 (serine peptidase inhibitor, Kunitz type 4)
- EDDM3A (epididymal protein 3A)
- ABCB5 (ATP binding cassette subfamily B member 5)
- CLPSL1 (colipase like 1)
- TBC1D3 (TBC1 domain family member 3)
- AJM1 (apical junction component 1 homolog)
- NPFF (neuropeptide FF-amide peptide precursor)
- TMEM150C (transmembrane protein 150C)
- MAPK12 (mitogen-activated protein kinase 12)
- METTL21C (methyltransferase 21C, AARS1 lysine)
- AGRP (agouti related neuropeptide)
- DAXX (death domain associated protein)
- MAGEA11 (MAGE family member A11)
- WFDC8 (WAP four-disulfide core domain 8)
- DEFB135 (defensin beta 135)
- MPV17L2 (MPV17 mitochondrial inner membrane protein like 2)
- LY6L (lymphocyte antigen 6 family member L)
